Cell type: Endothelial progenitor cell, Endometrium
Species: Homo sapiens
Database: CellMarker 2.0
Cell Ontology: CL:0002546
Papers: Endometrial Axin2 + Cells Drive Epithelial Homeostasis, Regeneration, and Cancer following Oncogenic Transformation. Cell stem cell 2019 (PMID 31883834)
Tissue: Endometrium
Condition: normal

Marker genes (1):
- AXIN2 (axin 2): experiment (PMID 31883834)
